Organism: Homo sapiens
Source: ChEA3 tissue library, all tissues
Content: genes co-expressed with the factor in samples of this tissue

Co-expressed genes (300):
FOXC1, ZNF503, HOXD13, IRF2BP1, MEPCE, MAZ, ZNF768, HMX1, H2AX, IRS4, HOXA5, MNX1, FBRSL1, ZNF777, HOXA11, SF3A2, BRD2, ZNF282, CHERP, SCAF1, ZNF598, KHSRP, HOXC4, HOXC13, TAOK2,
TBX1, FBXL19, HOXC11, CDT1, SETD1A, RNF40, BCOR, AKT1S1, TOB2, CDKN2A, CENPB, ZNF865, TMEM250, CSNK1E, KLHL15, FBRS, UBE2M, HOXD11, PPP1R10, H1-10, SRCAP, HNRNPUL1, CDC42EP1, ZNF205, HCFC1,
SLC2A4RG, FOXD1, HES4, NRARP, PRRC2A, DVL1, SCARF2, CDK16, ZNF628, CBX4, RP6-24A23.6, CNOT3, ATP6V0C, GEMIN4, UBE2S, EEF2, MTA1, STRN4, WIZ, LRP3, PTBP1, HOXB6, GIPC1, PPDPF, TRIM11,
NKX2-5, U2AF2, ENTREP3, PRR12, RAC3, HNRNPL, CAPN15, IRAK1, REXO1, RAVER1, ISL2, ERF, ADRA2C, MBD3, SMARCD2, GJD3, INO80E, RBM42, ADAMTS1, SAMD11, CLUH, DLX2, LINC02693, AMOT, ZNF358,
STUB1, GNB2, MSX2, SENP3, TBC1D10B, ARC, CTB-50L17.10, INTS1, RAI1, CARM1, TLE3, HASPIN, GSK3A, TICRR, ANKRD52, SCRIB, CTDNEP1, NR2F6, PIM3, KLF16, KDM5C, PRCC, SKI, EPN1, SLC25A10,
SESN2, CEP170B, NKX2-4, ATXN2L, BTBD2, PIK3R2, AC009336.19, ZNF580, HOXA6, UBALD1, ZMYND19, REPIN1, RHOB, NELFB, FKBP4, RNF187, SRM, TMEM259, EIF4G1, POM121, HOXB9, NCOR2, AKT1, PRR14, RPS2,
CIZ1, HOXD10, ALYREF, TMUB1, SLC4A2, UPF1, ZNF787, FOXF2, NACC1, LRRC45, HOXA13, ATAD3A, ADAT3, MXD4, MYBBP1A, SLC1A5, SAMD4B, DUS1L, CAMSAP3, FZD9, SPINDOC, HOXD9, SH3GLB2, SNRNP70, POLRMT,
DDX54, SF3A1, CLPTM1, TCOF1, URB2, AGAP3, EPHB4, RPS2P5, PRPF19, UBQLN4, SZRD1, NME2, SLC27A4, GTF3C1, STK11, ATN1, CHCHD10, AP3D1, HOXC10, HEY1, COMTD1, TPRN, ZBTB7A, HOXA10, APH1A,
TNRC18, NT5DC2, SSH3, DIDO1, DVL3, TRIM28, PRMT2IP, E2F1, FNDC10, RNF126, GNA11, SRF, ADCK2, ICMT, PKD1P1, PPP1R14B, POLR2A, TMEM201, MLLT1, PKMYT1, CDX2, PTPA, STARD10, GATA3, KDELR1,
CCDC106, RAB1B, NHSL3, B4GALT2, BAG6, SPEN, MRPL12, LRRC59, CIC, DHX37, CUEDC1, TRMT61A, FOXA1, NAA10, SYDE1, ANAPC2, BCAR1, RPUSD1, PYGO2, HOXA4, ATF4, INPPL1, LMNB2, GRINA, SBF1,
MAP2K2, FAM53C, SMG5, CCDC85C, GAL, NCLN, YBX3, CANT1, POM121C, NR2F2, ZNF629, RBM15B, PTMS, FASTK, ANKRD30BL, ALDH3B2, GFER, FOXK2, TAF5L, TELO2, PRRC2B, FGFRL1, FAM50A, GATA6, PRKACA,
ZNF687, AC009299.5, TRAF4, HOXA9, RAB5C, NHERF2, UBA1, TLX3, KIAA2013, HMG20B, MIDN, CC2D1A, JAG2, LRFN1, KIF7, SHB, RANGAP1, CCDC86, MACROD1, HSPB1, SF1, ARHGAP39, KMT2B, RANBP3, ZNF664

Transcription factor: ZNF703 (zinc finger protein 703)
